# negative regulation of G protein-coupled receptor signaling pathway

Organism: Drosophila melanogaster
Source: Gene Ontology annotations
Aspect: biological process
Evidence codes: IBA biological aspect of ancestor; IEA electronic annotation

Any process that stops, prevents, or reduces the frequency, rate or extent of G protein-coupled receptor signaling pathway.

Genes annotated directly (2):
- Dhit (Double hit): involved in, IBA
- Gprk1 (G protein-coupled receptor kinase 1): involved in, IEA

Further genes annotated to more specific terms (18):
ktub, Arr2, Camta, rdgC, inaC, rdgB, krz, Cam, hang, Galphaq, Gbeta76C, ninaC, Fbxl4, Arr1, dnc, inaD, CG32683, rdgA

Identifier: GO:0045744
Synonyms: down regulation of G-protein coupled receptor protein signaling pathway; down-regulation of G-protein coupled receptor protein signaling pathway; downregulation of G-protein coupled receptor protein signaling pathway; negative regulation of G protein coupled receptor protein signaling pathway; negative regulation of G protein coupled receptor protein signalling pathway; negative regulation of G-protein coupled receptor protein signaling pathway
Parent terms: is a regulation of G protein-coupled receptor signaling pathway; is a negative regulation of signal transduction
Regulates: negatively regulates G protein-coupled receptor signaling pathway
Child terms with annotated genes: desensitization of G protein-coupled receptor signaling pathway (4); negative regulation of opsin-mediated signaling pathway (15); negative regulation of adenylate cyclase-activating G protein-coupled receptor signaling pathway (2); negative regulation of phospholipase C-activating G protein-coupled receptor signaling pathway (5)
